# carbamoyl-phosphate synthase complex

Organism: Candida albicans SC5314
Source: Gene Ontology annotations
Aspect: cellular component
Evidence codes: IBA biological aspect of ancestor

A protein complex that catalyzes the formation of carbamoyl phosphate; comprises a small subunit that binds and cleaves glutamine, and a large subunit that accepts the ammonia group cleaved from glutamine, binds all of the remaining substrates and effectors, and carries out all of the other catalytic events.

Genes annotated directly (1):
- CPA1 (carbamoyl-phosphate synthase (glutamine-hydrolyzing)): part of, IBA

Identifier: GO:0005951
Synonyms: carbamoyl phosphate synthase complex
Parent terms: is a catalytic complex; part of cytoplasm
